Relations of Homo sapiens NRARP in curated interaction databases, through Pathway Commons

NRARP interacts with GTF2E1 (IntAct/BioGRID) [PMID 32296183]; IKBKG (IntAct/BioGRID) [PMID 20098747]; LEF1 (BIND) [PMID 16228014].